Organism: Gallus gallus
Source: Gene Ontology annotations
Aspect: biological process
Evidence codes: IEA electronic annotation; ISM sequence model; ISS sequence or structural similarity

Genes annotated directly (2):
- TGFB3 (transforming growth factor beta 3): involved in, IEA; ISS
- TGFBR2 (transforming growth factor beta receptor 2): involved in, ISM PMID:12589747

GO term: detection of hypoxia
The series of events in which a stimulus indicating lowered oxygen tension is received by a cell and converted into a molecular signal. Hypoxia, defined as a decline in O2 levels below normoxic levels of 20.8 - 20.95%, results in metabolic adaptation at both the cellular and organismal level.
Identifier: GO:0070483
Synonyms: detection of reduced oxygen levels
Parent terms: is a response to hypoxia; is a detection of oxygen
